# TG(20:3(5Z,8Z,11Z)/22:2(13Z,16Z)/20:5(5Z,8Z,11Z,14Z,17Z))

Organism: Homo sapiens
Source: Harmonizome dataset HMDB Metabolites of Enzymes
Set type: metabolite
Association: protein-metabolite associations by manual literature curation
Measurement: association by literature curation

Genes (34):
- APOA1 (apolipoprotein A1)
- APOA4 (apolipoprotein A4)
- APOA5 (apolipoprotein A5)
- APOB (apolipoprotein B)
- APOC3 (apolipoprotein C3)
- APOE (apolipoprotein E)
- CD36 (CD36 molecule (CD36 blood group))
- CEL (carboxyl ester lipase)
- CES1 (carboxylesterase 1)
- CETP (cholesteryl ester transfer protein)
- CPT1A (carnitine palmitoyltransferase 1A)
- CPT1B (carnitine palmitoyltransferase 1B)
- CPT2 (carnitine palmitoyltransferase 2)
- DGAT1 (diacylglycerol O-acyltransferase 1)
- DGAT2 (diacylglycerol O-acyltransferase 2)
- LIPA (lipase A, lysosomal acid type)
- LIPC (lipase C, hepatic type)
- LIPE (lipase E, hormone sensitive type)
- LIPF (lipase F, gastric type)
- LIPG (lipase G, endothelial type)
- LPL (lipoprotein lipase)
- MGLL (monoglyceride lipase)
- MOGAT1 (monoacylglycerol O-acyltransferase 1)
- MOGAT2 (monoacylglycerol O-acyltransferase 2)
- MOGAT3 (monoacylglycerol O-acyltransferase 3)
- MTTP (microsomal triglyceride transfer protein)
- P4HB (prolyl 4-hydroxylase subunit beta)
- PLB1 (phospholipase B1)
- PNLIP (pancreatic lipase)
- PNLIPRP1 (pancreatic lipase related protein 1)
- PNLIPRP2 (pancreatic lipase related protein 2 (gene/pseudogene))
- PNPLA3 (patatin like domain 3, 1-acylglycerol-3-phosphate O-acyltransferase)
- PNPLA4 (patatin like domain 4, phospholipase and triacylglycerol lipase)
- SLC27A1 (solute carrier family 27 member 1)

Link: http://www.hmdb.ca/metabolites/HMDB51243
